Nrf1 (nuclear respiratory factor 1)
Mus musculus, DoRothEA

Confidence scale: A (highest, curated) to E (lowest, predicted from motifs or co-expression)

Confidence C, positive mode of regulation (77):
Acin1, Armc6, Arrdc3, B9d1, Brd10, Brf1, Capns1, Cbx5, Cic, Clasp1, Crtc1, Dedd2, Dgkq, Dido1, Ehmt1, Eif4enif1, Fads1, Fads2, Fam222b, Fbxl15, Fmr1, Fxr2, Get1, Grk5, Gtf2i,
Hira, Ing1, Itgae, Kctd2, Kdm2a, Lig4, Luc7l2, Mafg, Mepce, Mib1, Mib2, Mrpl34, Mrpl36, Nadk, Narf, Nelfa, Otud5, Pacs2, Paics, Pcif1, Per1, Pkib, Pkmyt1, Polr2b, Ppat,
Prdx5, Psd, Pttg1ip, Pudp, Rsph14, Rsrp1, Rubcn, Serp1, Sf1, Sin3a, Six5, Slc38a12, Sos1, Ssh2, Sugp2, Tbcb, Tcaim, Tef, Tob2, Trappc3, U2af2, Uimc1, Wdr12, Zbtb17, Zbtb4,
Zcwpw1, Zfp263
